Damaliscus lunatus: curated Gene Ontology annotations
Source: UniProt-GOA
Evidence codes: ISS sequence or structural similarity

respiratory chain complex IV assembly (biological process, GO:0008535)
- MT-CO3 (Cytochrome c oxidase subunit 3): involved in, ISS

mitochondrial inner membrane (cellular component, GO:0005743)
- MT-CO3: located in, ISS
- MT-CYB (Cytochrome b): located in, ISS

respiratory chain complex IV (cellular component, GO:0045277)
- MT-CO3: part of, ISS

cytochrome-c oxidase activity (molecular function, GO:0004129)
- MT-CO3: enables, ISS
